Set: HP_ELEVATED_URINARY_NOREPINEPHRINE_LEVEL
Species: Homo sapiens
Database: MSigDB 2026.2.Hs, Human Phenotype Ontology
Description: Elevated urinary norepinephrine level. The concentration of noradrenaline in the urine, normalized for urine concentration, is above the upper limit of normal. [https://orcid.org/0000-0002-0736-9199]
Exact source: HP:0003345

Members (18):
DNMT3A, FH, MAX, VHL, TMEM127, DLST, EPAS1, SDHA, SDHC, SLC25A11, SDHB, RET, SLC6A2, MDH2, NF1, KIF1B, SDHD, SDHAF2
